# Self-Limited Delayed Puberty

Organism: Rattus norvegicus
Source: Rat Genome Database disease ontology annotations
Evidence codes: ISO sequence orthology

This is a disease characterized by delayed development of Tanner stage G2 accompanied by low serum gonadotropins. Affected individuals experience spontaneous attainment of Tanner stage G4 by 18 years of age, with normalization of gonadotropins, which excludes a diagnosis of hypogonadotropic hypogonadism.

Genes annotated directly (2):
- Lgr4 (leucine-rich repeat-containing G protein-coupled receptor 4): ISO from ClinVar | susceptibility, ISO from OMIM
- Sema6a (semaphorin 6A): ISO from ClinVar

Identifier: DOID:9005231
Synonyms: CONSTITUTIONAL DELAY OF PUBERTY; DPSL; LGR4-RELATED CONDITION
Parent terms: is a Delayed Puberty
